Curated gene-disease associations, DisGeNET
Organism: Homo sapiens
Each line gives the genes, then the name.

WTRS -> Wittwer syndrome
EIF2AK3 -> Wolcott-Rallison syndrome
PRKAG2 -> Wolff-Parkinson-White Syndrome
WFS1, CISD2 -> Wolfram Syndrome
WFS1 -> Wolfram Syndrome 1
WFS1 -> Wolfram-Like Syndrome, Autosomal Dominant
WFS1 -> Wolfram-like syndrome
LIPA -> Wolman Disease
DCAF17 -> Woodhouse Sakati syndrome
KRT25 -> Woolly Hair, Autosomal Recessive
HRAS -> Woolly hair nevus
LRP5 -> Worth disease
ATP6V0A2, KMT2A -> Wrinkly skin syndrome
XIST -> X INACTIVATION, FAMILIAL SKEWED, 1 (disorder)
ARSL -> X-Linked Chondrodysplasia Punctata 1
IL2RG -> X-Linked Combined Immunodeficiency Diseases
DCX, MNT -> X-Linked Lissencephaly
DYM -> X-linked Dyggve-Melchior-Clausen syndrome
BTK -> X-linked agammaglobulinemia
BTK, ELF4 -> X-linked agammaglobulinemia with growth hormone deficiency
TBX22 -> X-linked cleft palate and ankyloglossia
AIFM1 -> X-linked hereditary sensory and autonomic neuropathy with deafness
L1CAM -> X-linked hydrocephalus syndrome
MAGT1 -> X-linked immunodeficiency with magnesium defect, Epstein-Barr virus infection and neoplasia
VMA21 -> X-linked myopathy with excessive autophagy
ATP2B3 -> X-linked non progressive cerebellar ataxia
CLCN5 -> X-linked recessive nephrolithiasis with renal failure
RPGR -> X-linked retinitis pigmentosa
ALAS2 -> X-linked sideroblastic anemia
XPC -> XERODERMA PIGMENTOSUM, COMPLEMENTATION GROUP C
DDB2 -> XERODERMA PIGMENTOSUM, COMPLEMENTATION GROUP E
ERCC4 -> XFE Progeroid Syndrome
XYLT1 -> XYLT1-CDG - xylosyltransferase 1 congenital disorder of glycosylation
XDH -> Xanthinuria, Type I
MOCOS -> Xanthinuria, Type II
ABCG5 -> Xanthoma
ABCG5 -> Xanthomatosis
CYP27A1 -> Xanthomatosis, Cerebrotendinous
KCNN4, PIEZO1, SLC4A1 -> Xerocytosis
GJB2, SUPV3L1, PNPLA1 -> Xeroderma
